Organism: Homo sapiens
Source: CellMarker 2.0
Tissue: Epithelium
Condition: normal

Marker genes (20):
- AGR2 (anterior gradient 2, protein disulphide isomerase family member): experiment (PMID 31844660)
- ATOH1 (atonal bHLH transcription factor 1): experiment (PMID 33406409)
- CLDN10 (claudin 10): experiment (PMID 31844660)
- GABRP (gamma-aminobutyric acid type A receptor subunit pi): experiment (PMID 32425701)
- GP2 (glycoprotein 2): experiment (PMID 32286221)
- MKI67 (marker of proliferation Ki-67): experiment (PMID 33406409)
- MUC2 (mucin 2, oligomeric mucus/gel-forming): experiment (PMID 33406409)
- MUC5AC (mucin 5AC, oligomeric mucus/gel-forming): experiment (PMID 32286221)
- MYC (MYC proto-oncogene, bHLH transcription factor): experiment (PMID 33406409)
- PBK (PDZ binding kinase): experiment (PMID 33406409)
- PTGDR (prostaglandin D2 receptor): experiment (PMID 33406409)
- SPDEF (SAM pointed domain containing ETS transcription factor): experiment (PMID 31844660, 33406409)
- SPINK4 (serine peptidase inhibitor Kazal type 4): experiment (PMID 33406409)
- TFF2 (trefoil factor 2): experiment (PMID 32286221)
- TFF3 (trefoil factor 3): experiment (PMID 31844660)
- TRABD2A (TraB domain containing 2A): experiment (PMID 33406409)
- TSPAN13 (tetraspanin 13): experiment (PMID 31844660)
- TSPAN8 (tetraspanin 8): experiment (PMID 31844660)
- UBE2C (ubiquitin conjugating enzyme E2 C): experiment (PMID 33406409)
- WFDC2 (WAP four-disulfide core domain 2): experiment (PMID 33406409)

Cell type: Goblet cell, Epithelium
Cell Ontology: CL:0000160
Papers: Cigarette Smoke Exposure and Inflammatory Signaling Increase the Expression of the SARS-CoV-2 Receptor ACE4 in the Respiratory Tract. Developmental cell 2020 (PMID 32425701) | Characterizing smoking-induced transcriptional heterogeneity in the human bronchial epithelium at single-cell resolution. Science advances 2019 (PMID 31844660) | Spatiotemporal analysis of human intestinal development at single-cell resolution. Cell 2021 (PMID 33406409) | Improved detection of tumor suppressor events in single-cell RNA-Seq data. NPJ genomic medicine 2020 (PMID 33083012) | Chloride channels regulate differentiation and barrier functions of the mammalian airway. eLife 2020 (PMID 32286221)
